somatic muscle development
Gallus gallus, Gene Ontology annotations

The process whose specific outcome is the progression of the somatic muscle over time, from its formation to the mature structure. Somatic muscles are striated muscle structures that connect to the exoskeleton or cuticle.

Identifier: GO:0007525
Parent terms: is a muscle structure development
Aspect: biological process
Evidence codes: IBA biological aspect of ancestor

Genes annotated directly (1):
- PPP2R3A (protein phosphatase 2 regulatory subunit B''alpha): involved in, IBA
